microRNA: hsa-miR-493-5p
Species: Homo sapiens
Database: DIANA-TarBase v9

Targets supported by HITS-CLIP (537):
HSPA1B, CMIP, SLC38A1, IFRD1, GLCCI1, FGFRL1, PIM3, DIAPH2, CALY, CUL1, FN1, KPNB1, MACF1, HOMER1, EDIL3, PPFIA1, SEC24C, PPIP5K2, NPTN, WDR7, NR1D2, HS6ST2, ENSG00000288640, ARID1B, VAMP2,
ENAH, ARHGEF17, RBFOX1, TAOK1, NRCAM, CRTAP, AP2A1, LZTR1, DDR2, DESI1, TMEM243, KLHL24, GPR161, ZDHHC20, PLAG1, SDHB, AAK1, SRSF1, XPO7, FXYD7, VPS35, C22orf39, SRPX, SMC3, THBS1,
CUL4B, SPTAN1, CLTC, ZCCHC14, IDH2, PUM2, TSPAN4, PUF60, NTNG1, TNKS2, ARHGEF12, H2AZ2, ELK4, MBOAT7, PEX5L, BTAF1, PSMB2, CRIM1, STXBP6, LOC128125822, HTR2A, ZEB2, TMOD2, BCOR, DYNC2H1,
E2F3, PURA, VPS13C, WASF3, PRKCB, TCP1, NOTCH2, TOMM34, PAIP1, HNRNPA3, H2BC8, EIF5B, DCUN1D1, OGFRL1, HECW2, NHERF1, HECTD1, QSER1, ITPRIPL2, MYO10, PFKP, SSU72, LMO4, STXBP5, MAP6,
GLS, SMG8, FZD3, TGFBRAP1, HEG1, AGO2, HNRNPDL, FAM135A, PSMB4, FCHO2, VDAC1, HIPK3, ATAD1, CMTM6, GLG1, CELF1, GOLIM4, SLC38A2, PRMT5, PLD3, SPCS3, TBL1XR1, TCFL5, DHCR24, LINGO2,
CITED2, GRINA, DSCAM, SMU1, USP6NL, ETFA, ZDHHC5, PIK3R1, KPNA4, APP, ANKRD28, YPEL3, INS-IGF2, ARHGAP17, HNRNPM, CHL1, GTF2F2, PPP1CC, SERP1, VPS13D, ATF7IP, BTBD8, STRN3, APBA2, CNKSR2,
UBQLN1, HERPUD1, RNF103, DAZAP2, KCTD16, KCNC2, TSLIG2, PDE7B, RASL11B, MAP3K1, POLR2K, RASA1, RIMS2, MYH9, RALGPS1, FZD10, ENSG00000289027, SIK1, THBS2, ZNF577, C2CD2, SLC5A3, RICTOR, ATG4C, CHMP5,
SEMA3F, CAV1, RAB10, UGCG, DNER, ANK3, SVIL, PPP2CA, SRSF2, MRPL4, SLC30A5, NOL4L, ATRX, GABRB2, MTDH, ARHGDIB, RBMS1, ATP6AP2, MBNL2, SLTM, PLS3, CTCF, CHD7, KIDINS220, ARNT2,
CDK12, GTF2IRD1, KIAA1671, NFE2L1, EIF4E, DTNA, VPS4B, MTMR9, ENSG00000256500, LRRTM2, CLPTM1L, SHC1, ARHGEF26, PTPRF, FNDC3B, GALNT9, NACC1, THOC2, BAZ1B, USP2, NECAB1, OLFM1, HIRA, FKBP1A, RMI1,
ASH1L, KIF1B, RPP40, CDKN1A, TTN, UBE2H, MTX3, ATP2A2, PDIA4, DNAJC6, FHIP1B, ANK2, GSK3A, UGDH, LAMA2, FRS2, CLPB, FBXO11, DHX30, VKORC1L1, IARS2, DHX15, IFI16, SETD1B, PALM2AKAP2,
PRPF8, GOLGA3, ZNF770, UNC13C, PECAM1, UBXN1, RPL32, ACAP2, ZBTB20, PHIP, ZNF644, GALNT1, ANXA7, ABI2, GASK1B, SEL1L3, ANP32A, MARCKS, ATP2B4, BIRC6, FRYL, CARNMT1, TJP1, MADD, GLUD1,
TRIO, NRXN3, CLSTN1, THOC1, CALM2, DCBLD2, DYNC1LI2, KIF3B, SQLE, SOS2, MATR3, RASGRF2, MYO1E, DCAF6, KIF5B, DDX52, ZFHX3, SUN1, LHFPL2, MTA2, SLC20A1, TASOR, CBX4, MAPKAPK5, CNST,
NR4A1, STAU2, ATG13, PANK3, TAF1B, LARP1B, WBP11, TRAPPC13, IPMK, LMO3, TRMT1L, HERC1, XRCC6, ZFAND5, FIG4, KIFAP3, CDO1, SMIM13, GPAT3, VSTM2L, TIMP2, DOCK3, CALU, SYNCRIP, ATP1B3,
AKAP6, RAB2A, STRN, EIF3K, EBAG9, PDPK1, CUL2, NIN, SEC22C, SYPL1, CCN2, RC3H2, GANAB, DST, PUM1, ARFGEF1, NAB1, SESN3, ENY2, NET1, KIF2A, AC132217.2, NRIP1, NCKAP1, MBNL1,
CALM1, RNF13, ATP11B, UQCC2, RREB1, MDH2, NAP1L1, GPR137C, TRIM37, PHYHIPL, TLE4, HIC2, SPTBN1, DDI2, SIPA1L2, DDX5, USP33, SLC24A2, BCL7A, TSC22D2, AGTPBP1, FLNA, GLRX2, CLPX, SCAMP5,
ECHS1, HIPK2, FSAF1, VLDLR, BIRC3, GPN1, PIM1, EGFR, CDC42BPB, ASXL2, RNF213, SPEN, TDP2, TCF7L2, GRIN2A, KATNAL1, ARID4B, ARL8A, DPYD, EIF3J, KLHL2, SORBS2, LSM14A, TANC2, FCHSD2,
GAPVD1, FLRT3, CDIP1, IRS2, STAT5B, ARIH1, ENSG00000241489, GNAS, ERC2, BTBD3, RPS5, ZDHHC21, TNRC6B, ETV1, GLUL, SMYD5, MEGF10, BAZ1A, ACTN4, NEDD4, SP2, DACH1, ARFGEF2, SMC2, NFATC3,
USP16, TES, PXDN, SON, SKP2, ZZZ3, CYBRD1, HNRNPK, HLA-B, ENSG00000258864, PCNX3, SLC6A1, PTP4A1, TNFRSF10B, H2BC14, CACNA2D1, NRDE2, IFIT2, EWSR1, ARHGAP5, ENSG00000289724, RLIM, SLC12A6, LAMA3, RYR2,
PRKDC, RALBP1, YIPF6, MED12, TMEM63B, CDC50A, ACTR3, CCNA2, TMF1, ARHGAP24, DYNC1H1, MRPL50, TOMM70, IDS, NCOA3, FUBP1, TGFBR1, TMEM170B, ADNP, HELZ, NACA2, SEC24A, MYCBP2, ARHGAP35, MAP1B,
OGA, PREX1, RAB18, DYNLL1, HYCC2, XIAP, PALLD, HAS2, APPBP2, USP12, UCHL5, SATB2, HSPA4, TLN1, ZMYND19, SPG11, IGF2, ZYG11B, FBN1, FNDC3A, FOXO3, MAGI3, SENP7, SPCS2, SUB1,
PLEKHH1, MID1IP1, ANKRD1, FAR1, UXS1, EPS8, ZIC2, IGF1R, ABTB1, SET, SRSF3, WRN, GSN, TPP2, PDS5A, UTP15, GABARAPL1, ANKRD12, SMURF1, ERBIN, RB1CC1, RRP1B, COL12A1, SLC4A4, TM9SF3,
PPARA, SLF2, AP3D1, RACK1, EMC4, EXOC6B, ZFX, ANTXR1, TSPAN3, GABBR2, ZRANB1, GOSR1
